Human papillomavirus infection (part 2 of 2)
Homo sapiens, miEAA, KEGG mature

microRNAs, continued:
hsa-miR-4733-5p, hsa-miR-4734, hsa-miR-4735-3p, hsa-miR-4735-5p, hsa-miR-4736, hsa-miR-4737, hsa-miR-4738-3p, hsa-miR-4738-5p, hsa-miR-4739, hsa-miR-4740-3p, hsa-miR-4741, hsa-miR-4742-3p, hsa-miR-4742-5p, hsa-miR-4743-3p, hsa-miR-4744, hsa-miR-4745-3p, hsa-miR-4745-5p, hsa-miR-4746-3p, hsa-miR-4747-3p, hsa-miR-4747-5p, hsa-miR-4748, hsa-miR-4749-3p, hsa-miR-4749-5p, hsa-miR-4750-3p, hsa-miR-4752,
hsa-miR-4753-3p, hsa-miR-4753-5p, hsa-miR-4754, hsa-miR-4755-3p, hsa-miR-4755-5p, hsa-miR-4756-3p, hsa-miR-4756-5p, hsa-miR-4757-3p, hsa-miR-4757-5p, hsa-miR-4758-3p, hsa-miR-4758-5p, hsa-miR-4759, hsa-miR-4760-3p, hsa-miR-4760-5p, hsa-miR-4761-3p, hsa-miR-4761-5p, hsa-miR-4762-3p, hsa-miR-4762-5p, hsa-miR-4763-3p, hsa-miR-4764-3p, hsa-miR-4764-5p, hsa-miR-4765, hsa-miR-4766-3p, hsa-miR-4766-5p, hsa-miR-4768-3p,
hsa-miR-4768-5p, hsa-miR-4769-3p, hsa-miR-4769-5p, hsa-miR-4770, hsa-miR-4771, hsa-miR-4772-3p, hsa-miR-4772-5p, hsa-miR-4773, hsa-miR-4774-5p, hsa-miR-4775, hsa-miR-4776-3p, hsa-miR-4776-5p, hsa-miR-4777-5p, hsa-miR-4778-3p, hsa-miR-4778-5p, hsa-miR-4779, hsa-miR-4781-3p, hsa-miR-4781-5p, hsa-miR-4782-5p, hsa-miR-4784, hsa-miR-4786-3p, hsa-miR-4786-5p, hsa-miR-4789-3p, hsa-miR-4789-5p, hsa-miR-4790-3p,
hsa-miR-4791, hsa-miR-4793-3p, hsa-miR-4793-5p, hsa-miR-4794, hsa-miR-4795-3p, hsa-miR-4795-5p, hsa-miR-4796-3p, hsa-miR-4797-3p, hsa-miR-4797-5p, hsa-miR-4799-3p, hsa-miR-4799-5p, hsa-miR-4800-5p, hsa-miR-4801, hsa-miR-4803, hsa-miR-4804-3p, hsa-miR-483-3p, hsa-miR-483-5p, hsa-miR-484, hsa-miR-485-3p, hsa-miR-485-5p, hsa-miR-486-3p, hsa-miR-486-5p, hsa-miR-487a-3p, hsa-miR-487a-5p, hsa-miR-487b-3p,
hsa-miR-487b-5p, hsa-miR-488-5p, hsa-miR-490-3p, hsa-miR-490-5p, hsa-miR-491-3p, hsa-miR-491-5p, hsa-miR-492, hsa-miR-493-3p, hsa-miR-493-5p, hsa-miR-494-3p, hsa-miR-494-5p, hsa-miR-495-3p, hsa-miR-495-5p, hsa-miR-496, hsa-miR-497-3p, hsa-miR-497-5p, hsa-miR-498-5p, hsa-miR-4999-5p, hsa-miR-499a-3p, hsa-miR-499a-5p, hsa-miR-499b-3p, hsa-miR-499b-5p, hsa-miR-5000-3p, hsa-miR-5000-5p, hsa-miR-5001-3p,
hsa-miR-5001-5p, hsa-miR-5002-3p, hsa-miR-5003-3p, hsa-miR-5003-5p, hsa-miR-5004-3p, hsa-miR-5006-3p, hsa-miR-5006-5p, hsa-miR-5007-3p, hsa-miR-5007-5p, hsa-miR-5008-5p, hsa-miR-5009-3p, hsa-miR-500a-3p, hsa-miR-500a-5p, hsa-miR-500b-3p, hsa-miR-500b-5p, hsa-miR-501-3p, hsa-miR-501-5p, hsa-miR-5010-3p, hsa-miR-5010-5p, hsa-miR-5011-3p, hsa-miR-5011-5p, hsa-miR-502-3p, hsa-miR-502-5p, hsa-miR-503-3p, hsa-miR-503-5p,
hsa-miR-504-3p, hsa-miR-504-5p, hsa-miR-5047, hsa-miR-505-3p, hsa-miR-505-5p, hsa-miR-506-3p, hsa-miR-506-5p, hsa-miR-507, hsa-miR-508-3p, hsa-miR-508-5p, hsa-miR-5087, hsa-miR-5088-3p, hsa-miR-5088-5p, hsa-miR-5089-3p, hsa-miR-5089-5p, hsa-miR-509-3-5p, hsa-miR-509-3p, hsa-miR-509-5p, hsa-miR-5091, hsa-miR-5092, hsa-miR-5093, hsa-miR-5094, hsa-miR-510-3p, hsa-miR-510-5p, hsa-miR-5100,
hsa-miR-511-3p, hsa-miR-512-3p, hsa-miR-512-5p, hsa-miR-513a-3p, hsa-miR-513a-5p, hsa-miR-513b-3p, hsa-miR-513b-5p, hsa-miR-513c-3p, hsa-miR-513c-5p, hsa-miR-514a-5p, hsa-miR-514b-5p, hsa-miR-515-3p, hsa-miR-515-5p, hsa-miR-516a-3p, hsa-miR-516b-3p, hsa-miR-516b-5p, hsa-miR-517-5p, hsa-miR-5186, hsa-miR-5187-3p, hsa-miR-5189-3p, hsa-miR-5189-5p, hsa-miR-518a-5p, hsa-miR-518c-3p, hsa-miR-518c-5p, hsa-miR-518d-5p,
hsa-miR-518e-5p, hsa-miR-518f-5p, hsa-miR-5190, hsa-miR-5191, hsa-miR-5192, hsa-miR-5193, hsa-miR-5194, hsa-miR-5195-3p, hsa-miR-5195-5p, hsa-miR-5196-3p, hsa-miR-5196-5p, hsa-miR-5197-3p, hsa-miR-5197-5p, hsa-miR-519a-3p, hsa-miR-519a-5p, hsa-miR-519b-3p, hsa-miR-519b-5p, hsa-miR-519c-3p, hsa-miR-519c-5p, hsa-miR-519d-3p, hsa-miR-519d-5p, hsa-miR-519e-3p, hsa-miR-519e-5p, hsa-miR-520a-3p, hsa-miR-520a-5p,
hsa-miR-520b-3p, hsa-miR-520c-3p, hsa-miR-520c-5p, hsa-miR-520d-3p, hsa-miR-520d-5p, hsa-miR-520e-3p, hsa-miR-520f-3p, hsa-miR-520f-5p, hsa-miR-520g-3p, hsa-miR-520g-5p, hsa-miR-520h, hsa-miR-522-3p, hsa-miR-522-5p, hsa-miR-523-5p, hsa-miR-524-5p, hsa-miR-525-5p, hsa-miR-526a-5p, hsa-miR-526b-3p, hsa-miR-526b-5p, hsa-miR-527, hsa-miR-532-3p, hsa-miR-532-5p, hsa-miR-539-3p, hsa-miR-539-5p, hsa-miR-541-3p,
hsa-miR-541-5p, hsa-miR-542-3p, hsa-miR-542-5p, hsa-miR-543, hsa-miR-544a, hsa-miR-544b, hsa-miR-545-3p, hsa-miR-545-5p, hsa-miR-548a-3p, hsa-miR-548a-5p, hsa-miR-548aa, hsa-miR-548ab, hsa-miR-548ac, hsa-miR-548ad-5p, hsa-miR-548ae-3p, hsa-miR-548ae-5p, hsa-miR-548ag, hsa-miR-548ah-3p, hsa-miR-548ah-5p, hsa-miR-548ai, hsa-miR-548aj-3p, hsa-miR-548aj-5p, hsa-miR-548ak, hsa-miR-548am-3p, hsa-miR-548am-5p,
hsa-miR-548an, hsa-miR-548ao-3p, hsa-miR-548ao-5p, hsa-miR-548ap-3p, hsa-miR-548ap-5p, hsa-miR-548aq-3p, hsa-miR-548aq-5p, hsa-miR-548ar-3p, hsa-miR-548ar-5p, hsa-miR-548as-3p, hsa-miR-548as-5p, hsa-miR-548at-3p, hsa-miR-548at-5p, hsa-miR-548au-3p, hsa-miR-548au-5p, hsa-miR-548av-3p, hsa-miR-548av-5p, hsa-miR-548aw, hsa-miR-548ax, hsa-miR-548ay-3p, hsa-miR-548ay-5p, hsa-miR-548az-3p, hsa-miR-548az-5p, hsa-miR-548b-3p, hsa-miR-548b-5p,
hsa-miR-548ba, hsa-miR-548bb-3p, hsa-miR-548bb-5p, hsa-miR-548c-3p, hsa-miR-548c-5p, hsa-miR-548d-3p, hsa-miR-548d-5p, hsa-miR-548e-3p, hsa-miR-548e-5p, hsa-miR-548f-3p, hsa-miR-548f-5p, hsa-miR-548g-3p, hsa-miR-548g-5p, hsa-miR-548h-3p, hsa-miR-548h-5p, hsa-miR-548i, hsa-miR-548j-3p, hsa-miR-548j-5p, hsa-miR-548k, hsa-miR-548l, hsa-miR-548m, hsa-miR-548n, hsa-miR-548o-5p, hsa-miR-548p, hsa-miR-548s,
hsa-miR-548t-3p, hsa-miR-548t-5p, hsa-miR-548u, hsa-miR-548v, hsa-miR-548w, hsa-miR-548x-3p, hsa-miR-548x-5p, hsa-miR-548y, hsa-miR-548z, hsa-miR-549a-3p, hsa-miR-550a-3-5p, hsa-miR-550a-3p, hsa-miR-550a-5p, hsa-miR-550b-2-5p, hsa-miR-550b-3p, hsa-miR-551b-5p, hsa-miR-552-3p, hsa-miR-552-5p, hsa-miR-553, hsa-miR-555, hsa-miR-556-3p, hsa-miR-556-5p, hsa-miR-557, hsa-miR-5571-3p, hsa-miR-5571-5p,
hsa-miR-5572, hsa-miR-5579-3p, hsa-miR-558, hsa-miR-5580-3p, hsa-miR-5581-3p, hsa-miR-5581-5p, hsa-miR-5582-3p, hsa-miR-5582-5p, hsa-miR-5583-3p, hsa-miR-5583-5p, hsa-miR-5584-5p, hsa-miR-5585-3p, hsa-miR-5585-5p, hsa-miR-5586-3p, hsa-miR-5586-5p, hsa-miR-5587-3p, hsa-miR-5587-5p, hsa-miR-5588-3p, hsa-miR-5588-5p, hsa-miR-5589-3p, hsa-miR-5589-5p, hsa-miR-559, hsa-miR-5590-3p, hsa-miR-5591-3p, hsa-miR-5591-5p,
hsa-miR-561-3p, hsa-miR-561-5p, hsa-miR-562, hsa-miR-563, hsa-miR-564, hsa-miR-567, hsa-miR-568, hsa-miR-5680, hsa-miR-5681a, hsa-miR-5681b, hsa-miR-5682, hsa-miR-5683, hsa-miR-5684, hsa-miR-5685, hsa-miR-5688, hsa-miR-569, hsa-miR-5690, hsa-miR-5691, hsa-miR-5692a, hsa-miR-5692b, hsa-miR-5692c, hsa-miR-5693, hsa-miR-5694, hsa-miR-5695, hsa-miR-5696,
hsa-miR-5697, hsa-miR-5698, hsa-miR-5699-5p, hsa-miR-570-3p, hsa-miR-570-5p, hsa-miR-5700, hsa-miR-5701, hsa-miR-5702, hsa-miR-5703, hsa-miR-5704, hsa-miR-5706, hsa-miR-571, hsa-miR-572, hsa-miR-573, hsa-miR-5739, hsa-miR-574-3p, hsa-miR-574-5p, hsa-miR-575, hsa-miR-576-3p, hsa-miR-576-5p, hsa-miR-577, hsa-miR-578, hsa-miR-5787, hsa-miR-579-3p, hsa-miR-580-3p,
hsa-miR-580-5p, hsa-miR-581, hsa-miR-582-3p, hsa-miR-582-5p, hsa-miR-583, hsa-miR-584-5p, hsa-miR-585-3p, hsa-miR-587, hsa-miR-588, hsa-miR-589-3p, hsa-miR-589-5p, hsa-miR-590-3p, hsa-miR-590-5p, hsa-miR-591, hsa-miR-592, hsa-miR-593-3p, hsa-miR-593-5p, hsa-miR-595, hsa-miR-597-5p, hsa-miR-598-5p, hsa-miR-599, hsa-miR-600, hsa-miR-601, hsa-miR-603, hsa-miR-605-3p,
hsa-miR-605-5p, hsa-miR-6069, hsa-miR-607, hsa-miR-6071, hsa-miR-6072, hsa-miR-6073, hsa-miR-6074, hsa-miR-6076, hsa-miR-6077, hsa-miR-6079, hsa-miR-608, hsa-miR-6080, hsa-miR-6081, hsa-miR-6082, hsa-miR-6083, hsa-miR-6085, hsa-miR-6086, hsa-miR-6088, hsa-miR-6089, hsa-miR-6090, hsa-miR-610, hsa-miR-612, hsa-miR-6124, hsa-miR-6126, hsa-miR-6127,
hsa-miR-6128, hsa-miR-6129, hsa-miR-613, hsa-miR-6130, hsa-miR-6132, hsa-miR-6133, hsa-miR-6134, hsa-miR-615-3p, hsa-miR-615-5p, hsa-miR-616-3p, hsa-miR-616-5p, hsa-miR-6165, hsa-miR-618, hsa-miR-619-3p, hsa-miR-619-5p, hsa-miR-620, hsa-miR-621, hsa-miR-622, hsa-miR-623, hsa-miR-624-3p, hsa-miR-624-5p, hsa-miR-625-3p, hsa-miR-625-5p, hsa-miR-626, hsa-miR-627-3p,
hsa-miR-628-3p, hsa-miR-628-5p, hsa-miR-629-3p, hsa-miR-629-5p, hsa-miR-630, hsa-miR-631, hsa-miR-632, hsa-miR-634, hsa-miR-635, hsa-miR-636, hsa-miR-637, hsa-miR-638, hsa-miR-639, hsa-miR-640, hsa-miR-641, hsa-miR-642a-3p, hsa-miR-642a-5p, hsa-miR-642b-3p, hsa-miR-642b-5p, hsa-miR-643, hsa-miR-644a, hsa-miR-645, hsa-miR-646, hsa-miR-647, hsa-miR-648,
hsa-miR-649, hsa-miR-6499-3p, hsa-miR-650, hsa-miR-6500-3p, hsa-miR-6500-5p, hsa-miR-6501-3p, hsa-miR-6501-5p, hsa-miR-6502-3p, hsa-miR-6503-3p, hsa-miR-6503-5p, hsa-miR-6504-3p, hsa-miR-6505-5p, hsa-miR-6506-5p, hsa-miR-6507-3p, hsa-miR-6507-5p, hsa-miR-6508-3p, hsa-miR-6508-5p, hsa-miR-6509-3p, hsa-miR-651-3p, hsa-miR-651-5p, hsa-miR-6510-3p, hsa-miR-6510-5p, hsa-miR-6511a-5p, hsa-miR-6511b-5p, hsa-miR-6512-3p,
hsa-miR-6512-5p, hsa-miR-6513-3p, hsa-miR-6513-5p, hsa-miR-6515-3p, hsa-miR-6515-5p, hsa-miR-6516-3p, hsa-miR-6516-5p, hsa-miR-652-3p, hsa-miR-652-5p, hsa-miR-653-3p, hsa-miR-653-5p, hsa-miR-654-3p, hsa-miR-654-5p, hsa-miR-655-3p, hsa-miR-655-5p, hsa-miR-656-3p, hsa-miR-657, hsa-miR-658, hsa-miR-659-3p, hsa-miR-659-5p, hsa-miR-660-3p, hsa-miR-660-5p, hsa-miR-661, hsa-miR-662, hsa-miR-663a,
hsa-miR-663b, hsa-miR-664a-3p, hsa-miR-664a-5p, hsa-miR-664b-3p, hsa-miR-664b-5p, hsa-miR-665, hsa-miR-668-3p, hsa-miR-668-5p, hsa-miR-670-3p, hsa-miR-670-5p, hsa-miR-671-5p, hsa-miR-6715a-3p, hsa-miR-6715b-3p, hsa-miR-6715b-5p, hsa-miR-6716-3p, hsa-miR-6716-5p, hsa-miR-6719-3p, hsa-miR-6720-3p, hsa-miR-6720-5p, hsa-miR-6721-5p, hsa-miR-6722-3p, hsa-miR-6722-5p, hsa-miR-6726-5p, hsa-miR-6727-3p, hsa-miR-6728-3p,
hsa-miR-6728-5p, hsa-miR-6729-3p, hsa-miR-6729-5p, hsa-miR-6730-3p, hsa-miR-6730-5p, hsa-miR-6731-5p, hsa-miR-6732-3p, hsa-miR-6732-5p, hsa-miR-6733-3p, hsa-miR-6733-5p, hsa-miR-6734-3p, hsa-miR-6734-5p, hsa-miR-6735-3p, hsa-miR-6735-5p, hsa-miR-6736-3p, hsa-miR-6736-5p, hsa-miR-6737-5p, hsa-miR-6738-5p, hsa-miR-6739-3p, hsa-miR-6739-5p, hsa-miR-6740-3p, hsa-miR-6740-5p, hsa-miR-6741-3p, hsa-miR-6742-3p, hsa-miR-6742-5p,
hsa-miR-6743-5p, hsa-miR-6744-3p, hsa-miR-6744-5p, hsa-miR-6745, hsa-miR-6746-3p, hsa-miR-6746-5p, hsa-miR-6747-3p, hsa-miR-6747-5p, hsa-miR-6748-3p, hsa-miR-6748-5p, hsa-miR-6749-3p, hsa-miR-6749-5p, hsa-miR-675-3p, hsa-miR-675-5p, hsa-miR-6750-5p, hsa-miR-6751-3p, hsa-miR-6751-5p, hsa-miR-6752-3p, hsa-miR-6752-5p, hsa-miR-6753-3p, hsa-miR-6753-5p, hsa-miR-6754-3p, hsa-miR-6754-5p, hsa-miR-6755-5p, hsa-miR-6756-3p,
hsa-miR-6756-5p, hsa-miR-6757-3p, hsa-miR-6757-5p, hsa-miR-6758-3p, hsa-miR-6758-5p, hsa-miR-6759-3p, hsa-miR-6759-5p, hsa-miR-676-5p, hsa-miR-6760-3p, hsa-miR-6760-5p, hsa-miR-6761-3p, hsa-miR-6761-5p, hsa-miR-6762-5p, hsa-miR-6763-5p, hsa-miR-6764-3p, hsa-miR-6764-5p, hsa-miR-6765-3p, hsa-miR-6765-5p, hsa-miR-6766-5p, hsa-miR-6767-5p, hsa-miR-6768-3p, hsa-miR-6768-5p, hsa-miR-6769a-5p, hsa-miR-6769b-3p, hsa-miR-6769b-5p,
hsa-miR-6770-3p, hsa-miR-6770-5p, hsa-miR-6771-3p, hsa-miR-6771-5p, hsa-miR-6772-3p, hsa-miR-6773-3p, hsa-miR-6774-5p, hsa-miR-6776-3p, hsa-miR-6776-5p, hsa-miR-6777-3p, hsa-miR-6777-5p, hsa-miR-6778-3p, hsa-miR-6778-5p, hsa-miR-6779-3p, hsa-miR-6779-5p, hsa-miR-6780a-3p, hsa-miR-6780a-5p, hsa-miR-6780b-5p, hsa-miR-6781-3p, hsa-miR-6782-3p, hsa-miR-6783-3p, hsa-miR-6783-5p, hsa-miR-6785-3p, hsa-miR-6785-5p, hsa-miR-6786-3p,
hsa-miR-6786-5p, hsa-miR-6787-3p, hsa-miR-6787-5p, hsa-miR-6788-5p, hsa-miR-6789-3p, hsa-miR-6789-5p, hsa-miR-6790-3p, hsa-miR-6790-5p, hsa-miR-6791-3p, hsa-miR-6791-5p, hsa-miR-6792-3p, hsa-miR-6792-5p, hsa-miR-6793-3p, hsa-miR-6793-5p, hsa-miR-6794-3p, hsa-miR-6794-5p, hsa-miR-6795-3p, hsa-miR-6795-5p, hsa-miR-6796-3p, hsa-miR-6796-5p, hsa-miR-6797-3p, hsa-miR-6797-5p, hsa-miR-6798-5p, hsa-miR-6799-5p, hsa-miR-6800-3p,
hsa-miR-6800-5p, hsa-miR-6801-5p, hsa-miR-6802-5p, hsa-miR-6803-3p, hsa-miR-6803-5p, hsa-miR-6804-3p, hsa-miR-6804-5p, hsa-miR-6805-3p, hsa-miR-6805-5p, hsa-miR-6806-5p, hsa-miR-6807-3p, hsa-miR-6807-5p, hsa-miR-6808-3p, hsa-miR-6808-5p, hsa-miR-6809-3p, hsa-miR-6809-5p, hsa-miR-6810-5p, hsa-miR-6811-5p, hsa-miR-6812-5p, hsa-miR-6813-3p, hsa-miR-6813-5p, hsa-miR-6814-3p, hsa-miR-6814-5p, hsa-miR-6815-3p, hsa-miR-6815-5p,
hsa-miR-6816-5p, hsa-miR-6817-3p, hsa-miR-6817-5p, hsa-miR-6818-3p, hsa-miR-6818-5p, hsa-miR-6819-5p, hsa-miR-6820-3p, hsa-miR-6820-5p, hsa-miR-6821-3p, hsa-miR-6822-3p, hsa-miR-6822-5p, hsa-miR-6823-3p, hsa-miR-6824-3p, hsa-miR-6825-3p, hsa-miR-6825-5p, hsa-miR-6826-3p, hsa-miR-6826-5p, hsa-miR-6827-3p, hsa-miR-6827-5p, hsa-miR-6828-3p, hsa-miR-6828-5p, hsa-miR-6829-3p, hsa-miR-6829-5p, hsa-miR-6830-3p, hsa-miR-6830-5p,
hsa-miR-6831-5p, hsa-miR-6832-3p, hsa-miR-6832-5p, hsa-miR-6833-3p, hsa-miR-6833-5p, hsa-miR-6834-5p, hsa-miR-6835-3p, hsa-miR-6835-5p, hsa-miR-6836-3p, hsa-miR-6836-5p, hsa-miR-6837-5p, hsa-miR-6838-3p, hsa-miR-6838-5p, hsa-miR-6839-3p, hsa-miR-6839-5p, hsa-miR-6840-3p, hsa-miR-6841-5p, hsa-miR-6842-3p, hsa-miR-6842-5p, hsa-miR-6843-3p, hsa-miR-6844, hsa-miR-6845-3p, hsa-miR-6845-5p, hsa-miR-6846-3p, hsa-miR-6846-5p,
hsa-miR-6847-3p, hsa-miR-6847-5p, hsa-miR-6848-3p, hsa-miR-6848-5p, hsa-miR-6849-3p, hsa-miR-6849-5p, hsa-miR-6851-3p, hsa-miR-6851-5p, hsa-miR-6852-3p, hsa-miR-6852-5p, hsa-miR-6853-3p, hsa-miR-6853-5p, hsa-miR-6854-5p, hsa-miR-6855-5p, hsa-miR-6856-3p, hsa-miR-6856-5p, hsa-miR-6857-5p, hsa-miR-6858-3p, hsa-miR-6858-5p, hsa-miR-6859-3p, hsa-miR-6859-5p, hsa-miR-6860, hsa-miR-6862-5p, hsa-miR-6863, hsa-miR-6864-3p,
hsa-miR-6864-5p, hsa-miR-6865-3p, hsa-miR-6865-5p, hsa-miR-6866-3p, hsa-miR-6866-5p, hsa-miR-6867-3p, hsa-miR-6867-5p, hsa-miR-6868-3p, hsa-miR-6868-5p, hsa-miR-6869-5p, hsa-miR-6870-3p, hsa-miR-6870-5p, hsa-miR-6871-3p, hsa-miR-6871-5p, hsa-miR-6872-3p, hsa-miR-6872-5p, hsa-miR-6873-3p, hsa-miR-6873-5p, hsa-miR-6874-3p, hsa-miR-6874-5p, hsa-miR-6875-3p, hsa-miR-6875-5p, hsa-miR-6876-3p, hsa-miR-6878-3p, hsa-miR-6878-5p,
hsa-miR-6879-3p, hsa-miR-6879-5p, hsa-miR-6880-3p, hsa-miR-6880-5p, hsa-miR-6881-3p, hsa-miR-6882-3p, hsa-miR-6882-5p, hsa-miR-6883-3p, hsa-miR-6883-5p, hsa-miR-6884-3p, hsa-miR-6884-5p, hsa-miR-6885-3p, hsa-miR-6885-5p, hsa-miR-6886-3p, hsa-miR-6886-5p, hsa-miR-6887-3p, hsa-miR-6887-5p, hsa-miR-6888-3p, hsa-miR-6888-5p, hsa-miR-6889-3p, hsa-miR-6889-5p, hsa-miR-6890-3p, hsa-miR-6890-5p, hsa-miR-6891-3p, hsa-miR-6891-5p,
hsa-miR-6892-3p, hsa-miR-6893-3p, hsa-miR-6893-5p, hsa-miR-6894-5p, hsa-miR-6895-3p, hsa-miR-6895-5p, hsa-miR-7-1-3p, hsa-miR-7-2-3p, hsa-miR-7-5p, hsa-miR-708-3p, hsa-miR-708-5p, hsa-miR-7106-5p, hsa-miR-7107-3p, hsa-miR-7107-5p, hsa-miR-7108-5p, hsa-miR-7109-3p, hsa-miR-7109-5p, hsa-miR-711, hsa-miR-7110-3p, hsa-miR-7110-5p, hsa-miR-7111-3p, hsa-miR-7111-5p, hsa-miR-7112-3p, hsa-miR-7113-3p, hsa-miR-7113-5p,
hsa-miR-7114-5p, hsa-miR-7150, hsa-miR-7151-3p, hsa-miR-7151-5p, hsa-miR-7152-5p, hsa-miR-7153-5p, hsa-miR-7154-3p, hsa-miR-7154-5p, hsa-miR-7155-3p, hsa-miR-7155-5p, hsa-miR-7156-3p, hsa-miR-7157-5p, hsa-miR-7158-3p, hsa-miR-7158-5p, hsa-miR-7159-3p, hsa-miR-7159-5p, hsa-miR-7160-5p, hsa-miR-7161-3p, hsa-miR-7161-5p, hsa-miR-7162-3p, hsa-miR-7162-5p, hsa-miR-718, hsa-miR-744-3p, hsa-miR-744-5p, hsa-miR-7515,
hsa-miR-758-3p, hsa-miR-758-5p, hsa-miR-759, hsa-miR-760, hsa-miR-761, hsa-miR-762, hsa-miR-764, hsa-miR-765, hsa-miR-766-3p, hsa-miR-766-5p, hsa-miR-767-3p, hsa-miR-767-5p, hsa-miR-769-3p, hsa-miR-769-5p, hsa-miR-770-5p, hsa-miR-7703, hsa-miR-7704, hsa-miR-7705, hsa-miR-7706, hsa-miR-7843-3p, hsa-miR-7843-5p, hsa-miR-7845-5p, hsa-miR-7847-3p, hsa-miR-7849-3p, hsa-miR-7850-5p,
hsa-miR-7851-3p, hsa-miR-7852-3p, hsa-miR-7853-5p, hsa-miR-7854-3p, hsa-miR-7855-5p, hsa-miR-7856-5p, hsa-miR-7973, hsa-miR-7974, hsa-miR-7976, hsa-miR-7977, hsa-miR-802, hsa-miR-8052, hsa-miR-8054, hsa-miR-8055, hsa-miR-8056, hsa-miR-8057, hsa-miR-8059, hsa-miR-8060, hsa-miR-8061, hsa-miR-8062, hsa-miR-8063, hsa-miR-8064, hsa-miR-8066, hsa-miR-8067, hsa-miR-8068,
hsa-miR-8069, hsa-miR-8070, hsa-miR-8071, hsa-miR-8073, hsa-miR-8077, hsa-miR-8078, hsa-miR-8079, hsa-miR-8080, hsa-miR-8081, hsa-miR-8082, hsa-miR-8083, hsa-miR-8084, hsa-miR-8085, hsa-miR-8087, hsa-miR-8089, hsa-miR-8485, hsa-miR-873-3p, hsa-miR-873-5p, hsa-miR-874-3p, hsa-miR-874-5p, hsa-miR-875-3p, hsa-miR-875-5p, hsa-miR-876-3p, hsa-miR-877-3p, hsa-miR-877-5p,
hsa-miR-885-3p, hsa-miR-885-5p, hsa-miR-887-3p, hsa-miR-887-5p, hsa-miR-888-3p, hsa-miR-888-5p, hsa-miR-889-3p, hsa-miR-889-5p, hsa-miR-890, hsa-miR-891a-3p, hsa-miR-891b, hsa-miR-892a, hsa-miR-892b, hsa-miR-892c-3p, hsa-miR-892c-5p, hsa-miR-9-3p, hsa-miR-9-5p, hsa-miR-920, hsa-miR-922, hsa-miR-924, hsa-miR-92a-1-5p, hsa-miR-92a-2-5p, hsa-miR-92a-3p, hsa-miR-92b-3p, hsa-miR-92b-5p,
hsa-miR-93-3p, hsa-miR-93-5p, hsa-miR-934, hsa-miR-935, hsa-miR-936, hsa-miR-937-5p, hsa-miR-938, hsa-miR-939-3p, hsa-miR-939-5p, hsa-miR-940, hsa-miR-941, hsa-miR-942-3p, hsa-miR-942-5p, hsa-miR-944, hsa-miR-95-3p, hsa-miR-95-5p, hsa-miR-9500, hsa-miR-96-3p, hsa-miR-96-5p, hsa-miR-98-3p, hsa-miR-98-5p, hsa-miR-99a-5p, hsa-miR-99b-3p, hsa-miR-99b-5p
